# Partial Atrioventricular Septal Defect, with Heterotaxy Syndrome

Organism: Rattus norvegicus
Source: Rat Genome Database disease ontology annotations
Evidence codes: ISO sequence orthology

Genes annotated directly (1):
- Creld1 (CRELD disulfide isomerase 1): ISO from CTD; ISO from ClinVar PMID:28492532

Identifier: DOID:9001355
Parent terms: is a visceral heterotaxy; is a atrioventricular septal defect; is a syndrome
